Usher syndrome type 1D
Homo sapiens, Alliance of Genome Resources disease annotations

An Usher syndrome type 1 that has material basis in homozygous or compound heterozygous mutation in the CDH23 gene on chromosome 10q22.

Identifier: DOID:0110831
Synonyms: USH1D; Usher syndrome, type ID
Parent terms: is a digenic disease; is a Usher syndrome type 1
Evidence codes: IAGP association of genotype and phenotype; IEA electronic annotation

Associated genes (2):
- CDH23 (cadherin related 23): implicated via orthology, IEA based on Cdh23 (Mmu) | implicated, IAGP
- PCDH15 (protocadherin related 15): implicated, IAGP
